ZNF750 (Homo sapiens): relations recorded in curated interaction databases

ZNF750 interacts with CAMK2D (BioGRID) [PMID 25228645]; CBX3 (BioGRID) [PMID 25228645]; CNOT1 (BioGRID) [PMID 25228645]; CTBP1 (BioGRID) [PMID 25228645]; CTBP2 (IntAct/BioGRID) [PMID 25228645, 25416956]; DCAF7 (BioGRID) [PMID 25228645]; FBXO11 (BioGRID) [PMID 25228645]; HDAC1 (BioGRID) [PMID 25228645]; KDM1A (BioGRID) [PMID 25228645]; KLF4 (BioGRID) [PMID 25228645]; LRBA (BioGRID) [PMID 25228645]; PPP1R21 (BioGRID) [PMID 25228645]; PPP2R1A (BioGRID) [PMID 25228645]; PPP2R2A (BioGRID) [PMID 25228645]; PRC1 (BioGRID) [PMID 25228645]; PRKN (BioGRID) [PMID 35256949]; RBBP7 (BioGRID) [PMID 25228645]; RCOR1 (BioGRID) [PMID 25228645]; SSBP1 (BioGRID) [PMID 25228645]; TARDBP (BioGRID) [PMID 25228645]; TFAP2A (BioGRID) [PMID 25228645]; TNKS1BP1 (BioGRID) [PMID 25228645]; TRAF7 (BioGRID) [PMID 25228645]; UBR5 (BioGRID) [PMID 25228645]; ZNF185 (BioGRID) [PMID 25228645].
ZNF750 interacts with ZNF516 (BioGRID) [PMID 25228645].